2-methylbutyryl-CoA dehydrogenase deficiency
Homo sapiens, Enrichr library Rare Diseases AutoRIF ARCHS4 Predictions

Set type: genes associated with a disease
Resource: https://amp.pharm.mssm.edu/geneshot/

Genes (200):
A1BG, A1CF, A2M, ABCB11, ABCB4, ABCC2, ABCC6, ABCG5, ABCG8, ACOT12, ACOX2, ACSM2A, ACSM2B, ACSM5, ACSS3, ADH1A, ADH4, ADH6, AFM, AGT, AGXT, AGXT2, AHSG, AKR1C4, ALB,
ALDH4A1, AMBP, AMDHD1, ANG, ANGPTL3, AOX1, APCS, APOA2, APOA5, APOB, APOC1, APOC2, APOC3, APOC4-APOC2, APOF, APOH, APOM, ARG1, ASGR1, ASGR2, BAAT, BHMT2, BPIFB2, C2, C2orf72,
C3, C3P1, C4A, C4B, C4BPA, C4B_2, C5, C6, C8A, C8B, C9, CES1, CFB, CFH, CFHR1, CFHR2, CFHR3, CFHR4, CFHR5, CFI, CP, CPB2, CPN1, CPN2, CRYAA,
CYP2B6, CYP2C8, CYP2C9, CYP2D6, CYP2E1, CYP4A11, CYP4A22, CYP8B1, DMGDH, DPYS, EHHADH, F11, F12, F13B, F2, F5, F7, F9, FCN2, FGA, FGB, FGG, FGL1, FMO3, FMO5,
FTCD, G6PC1, GCKR, GJB1, GLYAT, GLYCTK, GNMT, GPC3, GYS2, HAO1, HAO2, HGD, HGFAC, HLF, HNF4A, HP, HPD, HPN, HPR, HPX, HRG, HSD17B6, HYAL1, IGFBP1, INHBC,
ITIH1, ITIH2, ITIH3, ITIH4, KNG1, LPA, MASP2, MAT1A, MBL2, MLXIPL, MST1, MST1P2, MTND4P20, NR1H4, NR1I2, ORM1, ORM2, OTC, PAH, PCSK6, PGLYRP2, PIPOX, PLG, PLGLB2, PON1,
POR, PROC, PRODH2, PROS1, RBP4, RELN, RGN, RP11-404G16.2, RP11-903H12.5, RP4-608O15.3, RP5-966M1.6, SAA4, SARDH, SEC16B, SEMA4G, SERPINA1, SERPINA10, SERPINA11, SERPINA3, SERPINA4, SERPINA5, SERPINA7, SERPINC1, SERPIND1, SERPINF2,
SLC13A5, SLC17A2, SLC22A1, SLC22A7, SLC25A47, SLC2A2, SLC38A3, SLC39A14, SLCO1B1, SMLR1, SULT2A1, TAT, TDO2, TF, TFR2, TM4SF5, TMPRSS6, UGT1A1, UGT1A4, UGT2B10, UGT2B27P, UGT2B4, UGT2B7, UROC1, VTN
